# UBA/Transl elong EF1B N

Organism: Homo sapiens
Source: Enrichr library Pfam InterPro Domains
Set type: genes whose proteins contain a domain or belong to a family
Resource: ftp://ftp.ebi.ac.uk/pub/databases/interpro/

Genes (39):
UBAP2L, NUB1, UBE2K, SNRK, FAF2, LATS2, MARK1, RNF31, UBXN1, USP13, UBAC2, UBQLN1, IPR000449, VPS13D, CBL, RAD23A, UBASH3A, RHBDD3, UBQLN4, TNRC6C, DHX57, UBAC1, UBQLN2, CBLB, UBL7,
HUWE1, TDRD3, MARK3, UBQLN3, MARK4, LATS1, MARK2, USP25, UBAP2, USP5, NBR1, RAD23B, TSFM, UBASH3B
